microRNA: hsa-miR-200c
Species: Mus musculus
Database: miRecords validated targets

Validated targets (1):
- Zeb2 (zinc finger E-box binding homeobox 2): PMID 18925646
